Organism: Homo sapiens
Source: DGIdb

Targets (12):
- ABCB1 (ATP binding cassette subfamily B member 1): PharmGKB
- ADCK1 (aarF domain containing kinase 1): PharmGKB
- CYP2D6 (cytochrome P450 family 2 subfamily D member 6 (gene/pseudogene)): FDA
- DRD1 (dopamine receptor D1): DTC
- DRD2 (dopamine receptor D2): inhibitor; ChEMBL, TEND, TdgClinicalTrial
- EHMT2 (euchromatic histone lysine methyltransferase 2): DTC
- ERBB4 (erb-b2 receptor tyrosine kinase 4): PharmGKB
- HTR2A (5-hydroxytryptamine receptor 2A): inhibitor; ChEMBL, TEND, TdgClinicalTrial
- MC4R (melanocortin 4 receptor): PharmGKB
- NFIB (nuclear factor I B): PharmGKB
- RABEP1 (rabaptin, RAB GTPase binding effector protein 1): PharmGKB
- SH2B1 (SH2B adaptor protein 1): PharmGKB

Compound: PALIPERIDONE
